Organism: Sus scrofa
Source: Gene Ontology annotations
Aspect: molecular function
Evidence codes: IBA biological aspect of ancestor; IEA electronic annotation; ISS sequence or structural similarity

Genes annotated directly (4):
- PDE10A: enables, IBA; IEA
- PDE2A: enables, ISS; IEA
- PDE3A: enables, IBA; IEA
- PDE3B: enables, IBA; IEA

Genes annotated directly: enables, IEA; IBA (6):
PDE11A, PDE4A, PDE4B, PDE7A, PDE7B, PDE8B

Genes annotated directly: enables, IBA (4):
PDE6A, PDE6B, PDE6C, PDE9A

Genes annotated directly: enables, IEA (5):
PDE8A, PDE1A, PDE4D, PDE1C, PDE4C

GO term: 3',5'-cyclic-AMP phosphodiesterase activity
Catalysis of the reaction: 3',5'-cyclic AMP + H2O = AMP + H+.
Identifier: GO:0004115
Synonyms: 3',5' cAMP-specific phosphodiesterase activity; 3',5'-cAMP-specific phosphodiesterase activity; 3',5'-cyclic-AMP-specific phosphodiesterase activity; adenosine 3',5'-cyclophosphate-specific phosphodiesterase activity; cAMP-specific phosphodiesterase activity; cyclic AMP-specific phosphodiesterase activity
Parent terms: is a 3',5'-cyclic-nucleotide phosphodiesterase activity
Child terms with annotated genes: calmodulin-activated dual specificity 3',5'-cyclic-GMP, 3',5'-cyclic-AMP phosphodiesterase activity (1)
